Organism: Homo sapiens
Source: Enrichr library Rummagene kinases
Set type: gene sets mined from supplementary tables of open-access papers
Resource: https://rummagene.com/

Genes (38):
TSC2, CRKL, AMER1, INHBA, RAD50, ARID1A, MAP3K13, HRAS, PIK3R1, KAT6A, CCND2, CDH5, XBP1, FOXL2, NTRK3, SOX10, MYCL, KMT2A, PRPF40B, REL, FGF6, ADGRA2, CEBPA, FANCM, ERCC2,
AXL, BCOR, MYCLP1, EPHA3, STAT4, PBRM1, KRAS, NKX3-1, RUNX1T1, SLIT2, TMPRSS2, DAXX, BRIP1

Gene set: PMC5684533-mmc2.docx-0-AKT3 AKT3
Study: PMC5684533
